Transcription factor: MSX1 (msh homeobox 1)
Species: Homo sapiens
Database: ChEA3 tissue library, circulatory
Content: genes co-expressed with the factor in samples of this tissue

Co-expressed genes (300):
PARD6B, RP11-44M6.3, CACNA1D, LRAT, RNF168, FAM184B, NDUFV3, GDPGP1, TPH1, PDE11A, HEPACAM, RAD54L2, RPSAP48, RP4-569D19.5, ZC3H8, RP11-536P16.3, S1PR2, MTCO2P8, NEUROD2, AC092580.2, SLC13A5, RIPOR2, RFPL4AP3, DNASE1, ZNF397,
RP11-812E19.9, SLC5A4P1, SPG7, ZNF26, AC000111.5, SLC25A37, ADAM6, RRP15, CTD-3020H12.3, PRR20FP, RP11-1292F20.1, RP11-165D20.1, RP11-19P22.3, RP11-296L20.1, RP11-441G8.1, RP11-529I21.2, TSPY14P, TSPY25P, CD47, RP11-252C24.2, RP11-707M1.9, PSG2, AC011155.1, RP11-698E18.1, CXCL14,
SHOX, BTBD7P1, GU182351.10, RP11-38O23.4, NPM1P40, CABP2, DPPA4, RP11-813B8.1, FBXL18, ATAD3C, SERPINA13P, RP11-12D5.4, USP8, SALL1P1, KCNJ15, NCALD, GMFB, FAM166AP9, TRDV2, RP11-160K17.1, RP11-407N17.2, FAM197Y1P, IGLV3-24, MRPL57P1, PHKG1P4,
ELOCP11, ELOCP16, OR51A1P, OR11L1, GON4L, RP11-483E23.2, IGHD3-9, TNFSF13B, IGHV3-47, IGLV7-46, OR4H6P, RP11-797H7.6, MTND4P1, CTD-3093B17.2, MTCO1P43, RP3-406C18.1, AC006022.4, KRTAP10-9, TRAV28, WASF5P, RP11-386B1.1, CTD-2007N20.1, RP11-795A2.3, UBE2W, AP006288.1,
GU182351.6, IGFN1, RP11-646J21.7, AC009965.1, AC009299.4, SRSF6, RP3-425C14.7, ENPP7P13, HHLA1, HSPA4, IGHV3-7, HNRNPDP2, AC008984.5, OR7E156P, TRMT112P4, NEFMP1, ZAN, ZNG1C, IGHV4-55, MTATP6P20, OR56A7P, SLC22A6, BTBD9, GAPDHP53, GOLGA6L16P,
RP11-347H15.6, MUC4, IGHV3-11, SHISAL2A, TAAR4P, IGLV1-40, CTD-2324A24.2, FAABTP, CROCC2, EIF5P2, UBL5P1, KRTAP10-13P, IGKV1-6, FLVCR1, BX072566.1, RP11-561N12.8, PPARA, IGHV3-20, IGLV10-54, SNRPGP11, OR5D3, PHB1P17, MUC3A, CEBPZOS, BMPR1B,
RP11-235D19.2, CTD-2165H16.3, OR2A15P, TRBV2, IGHV4-61, MTND4P14, CETN1, PLCE1, MTND4P5, NKX2-8, RP4-808O4.2, ANKRD66, IGLV4-60, RP11-756D7.1, IGKV1-16, FABP5P14, MTCO1P9, RP11-358N4.3, FOXP1, LRRK1, YIPF4, MUC5AC, HNRNPA1P54, MARVELD2, HNRNPH3P1,
IGLC1, REG1CP, Z95114.7, AE000660.4, RP11-316E14.2, TSPY2, IGKV2-24, RP11-96J19.4, IGLV3-19, PDHA1P1, LMOD3, NDUFA5P10, FAM169BP, CLIP1, OR6R1P, CTD-2613O8.1, DLGAP3, ZNF419, IGLV1-47, NDUFS5P1, IGHV3-13, DOCK7, ACTR3BP2, KIN, RNF24,
OR9Q2, PTH2, NPAP1P6, ME2, TPRX2, CACNA1F, CNGA2, AC069513.1, TRBV18, IGLJ3, RP5-892G5.2, MZB1, OR3B1P, CH17-224D4.2, MGAT4EP, SLC22A8, RP4-725K1.1, RP11-667K14.8, ONECUT1, RP13-379L11.3, CNOT6L, AC079753.4, IGKV2-29, HCFC2P1, MTCYBP13,
IGLV2-14, RP11-163O19.16, ADAM3B, RP11-345F18.1, RP11-191A15.4, CYP4F8, SERBP1P2, IGKV1D-37, OR6N1, FER1L5, ACE3P, OR2M3, OR52P2P, IGHA1, MAFF, GOLGA2P6, PRR21, CDY18P, KIR2DS2, OR8U3, STAG2, LINC02694, MUC2, SSTR2, RP11-217O12.1,
RP11-928F19.3, CST8, MC2R, STRIP2, SLC35E3, PTAFR, STUM, FBXO27, OTX2, WASF1P1, AC079807.3, IGHV3-33, GPM6A, RP4-682E18.1, RP11-128B16.5, RP11-365D9.1, GOLM2, NANOG, IGLV2-8, RP3-340H11.2, SHANK1, OR12D1, SLITRK4, LCN8, OPRPN,
OXA1L, OR2AI1P, MUC6, OR2L9P, MORC2, MTCO1P20, GOLGA6L22, KRT9, CR1, IGLL5, TMEM167AP1, IDO2, IFNK, RP11-305A4.5, CABP1, KLHL33, TXNP7, GK2, SPATA31E3P, MTCO3P40, RP11-1396O13.1, PRR30, MTND2P14, IGHV3-62, DNAJB8
